ZSCAN1 (zinc finger and SCAN domain containing 1)
Homo sapiens, ChEA3 tissue library, all tissues

Content: genes co-expressed with the factor in samples of this tissue

Co-expressed genes (300):
RP3-395C13.1 N4BP2L1 PLSCR4 HTR6 CAPZA2 BCKDHB LRRC70 ESRRAP2 CTD-2544L4.1 OCM RAD17P1 MBLAC2 MCFD2 IBTK NAB1 CCDC73 SRSF11 CMTM8 EIF3M NME7 CALML4 ANAPC13 AP000797.2 RAD17 ATP8B4
HACE1 MAN2A1 RP11-407P18.1 RPS4XP16 HOOK1 NDUFB4P11 SAMD13 NKX2-3 COPS5 MPP7 ZNF717 RP11-532L16.1 ZNF285 GJD2 LRRIQ1 TUBGCP6 RWDD4 RP11-798K23.5 HNRNPA1P41 ZNF655 AMY1A MAGED4B RPL34P1 MTCP1 ZNF774
FAM216A COA5 ACVR1 KLF5 HMGN3 AMY1B CH507-9B2.9 AE000660.4 HSD11B1L SCML2 AC004556.1 CTA-85E5.6 RP11-490G8.1 FAAH SLITRK4 CTU1 SRPK2P1 RP11-345J13.1 NAAA REP15 AC006509.7 RP11-262D11.2 MAP4K5 MBD4 EID1
KIF5C RP11-411B10.4 EIF2A ST6GAL2 OTUD4 RBM22 ARL3 INAFM1 CYBRD1 DYNLT2B DDHD1 SLC67A2 FER1L5 RP11-179A10.2 STK16 PAK3 OR2A9P CCT6A2P BBIP1 USP49 DNAAF10 EYA1 CCDC181 CTD-3030D20.1 BEX1
RPS17P2 ZNF280D RP11-829H16.2 PCDHA13 CAMK2N2 GAPT AHI1 FXYD6 TBR1 PNMA6A UBTFL11 RP11-124L9.1 INA DERL1 PIAS1 PDE7A GUSBP3 GNAZ ZNF302 WDR11 WDR54 TCEAL2 FAM32A MCMDC2 CDO1
NPM1P40 TUSC3 RPS3AP46 GGNBP2 SRR BRD3OS RUFY3 TMEM35A MAP6 SREK1 MAP1B ARGLU1 RP11-241F15.1 BEND5 DRD2 PRRG3 INSM1 TMEM169 SRSF2 REEP2 RRN3P2 DTX3 RP13-685P2.8 ZNF99 CLK2
PAFAH1B3 CTD-2290C23.1 AVPR1B CDK20 RP11-324H7.1 SVBP BEX4 PAAF1 TTR MAGED1 SMDT1 GABARAP RP11-796G6.1 RP11-283C24.2 DPYSL5 RP11-478C6.6 CNIH2 PHYHIPL DNAJB5P1 FZD3 SPATA33 MORN4 DPYSL4 NDN DENND6A
ATP5MGP4 CMB9-22P13.1 AC025750.5 UCHL1 C1orf226 PSPHP1 PHYHD1 TMEM59L CD164 ZNF248 NOVA1 GPM6A SLC4A5 AC018804.6 PPM1K RUNDC1 FAM229B ZSCAN18 MRPS28 CHRNA4 TMSB15A PTMAP2 RP11-503N18.5 TUBB2A GCG
GSPT2 CEP126 CTNND2 DDAH2 PIGL ADM5 RP11-454F8.2 CERKL PCDHB2 CFAP276 TUBB2B GAP43 GABARAPL2 CIB2 PFN2 AGAP5 TSC22D1 MAGEH1 POU6F2 CCNB3P1 GSTA4 JPT1 PNMA1 GET1 TUBA1A
ARMCX2 YWHAQ MAGED4 GAD2 GPRASP2 BTBD17 ZNF667 ERG28 ELAVL4 GSX1 BEX2 CTD-2270N23.1 JAKMIP2 RP11-492M23.2 ATP6V1G2 DRD4 UTP14C NDUFS4 TAGLN3 RP11-362F19.2 NR2E1 RP11-51F16.8 DYNLT1 OGT TSPAN3
DMAC2L ATAT1 ZFR PTGR3 CETN2 ZNF287 IFT22 MRPS6 SLC35F4 RAB9B ZC3H14 ENOX1 CETN3 NOS1AP RPSAP57 PURG PDE6B PNPLA4 SPOP SPINK9 ZNF764 SCG5 SERTAD4BP IGKV1OR9-2 NXPH1
JAM2 PCDHA1 FRG1HP RP11-54I5.1 GREM2 DHRSX AC019070.1 ATCAY CDKN1C MLLT11 AC010733.5 CCT6A3P SPATA17 C18orf32 TM4SF4 LPIN1 REEP1 NHLH1 FAXC DPY19L2 CHGB USP47 MTND3P25 LHFPL4 KHDRBS2
